Relations of Homo sapiens RERE in curated interaction databases, through Pathway Commons

RERE interacts with ALG13 (IntAct/BioGRID/HPRD) [PMID 16713569]; AR (IntAct/BioGRID) [PMID 33640491, 35785414]; ASH2L (BioGRID) [PMID 24981860]; ASXL2 (BioGRID) [PMID 16713569]; ATN1 (IntAct/DIP/BioGRID/HPRD) [PMID 10814707, 16713569, 24981860, 25519132]; AUTS2 (IntAct/DIP/BioGRID) [PMID 25519132]; BUB3 (BioGRID) [PMID 24981860]; CBFA2T2 (IntAct/BioGRID/HPRD) [PMID 16713569]; CCDC120 (IntAct/BioGRID) [PMID 32296183]; CDO1 (IntAct/BioGRID) [PMID 28514442, 33961781]; CSNK2A1 (DIP) [PMID 25519132]; CSNK2A2 (DIP) [PMID 25519132]; CSNK2B (DIP) [PMID 25519132]; CXXC1 (BioGRID) [PMID 24981860]; DCAF7 (DIP) [PMID 25519132]; DIABLO (BioGRID) [PMID 32877691]; DPY30 (BioGRID) [PMID 24981860]; DYNLL1 (BioGRID) [PMID 33961781]; ECM1 (IntAct/BioGRID/HPRD) [PMID 16713569]; EFEMP1 (IntAct/BioGRID/HPRD) [PMID 16713569]; EFEMP2 (IntAct/BioGRID/HPRD) [PMID 16713569]; EHMT2 (IntAct/BioGRID) [PMID 18451879]; ELAVL1 (BioGRID) [PMID 19322201]; EP300 (DIP/BioGRID) [PMID 17150957, 25519132]; ERG (IntAct/BioGRID) [PMID 35140242].
RERE interacts with FBRS (DIP) [PMID 25519132]; H3C13 (BioGRID) [PMID 18451879]; H3C14 (BioGRID) [PMID 18451879]; H3C15 (BioGRID) [PMID 18451879]; HAPSTR1 (BioGRID) [PMID 33660365]; HCFC1 (BioGRID) [PMID 24981860]; HCFC2 (BioGRID) [PMID 24981860]; HDAC1 (IntAct/BioGRID) [PMID 16481466, 17150957, 23752268, 26496610, 28514442, 33961781]; HDAC2 (IntAct/BioGRID) [PMID 16481466, 21258344]; HNRNPL (BioGRID) [PMID 28611215]; KANSL1 (BioGRID) [PMID 24981860]; KANSL2 (BioGRID) [PMID 24981860]; KANSL3 (BioGRID) [PMID 24981860]; KAT14 (BioGRID) [PMID 24981860]; KAT6A (IntAct/BioGRID/HPRD) [PMID 16713569]; KAT7 (IntAct) [PMID 16169070]; KAT8 (BioGRID) [PMID 24981860]; KDM6A (BioGRID) [PMID 24981860]; KMT2A (BioGRID) [PMID 24981860]; KMT2B (BioGRID) [PMID 24981860]; KRTAP12-4 (IntAct/BioGRID) [PMID 32296183]; KRTAP4-12 (IntAct/BioGRID/HPRD) [PMID 16713569]; KRTAP6-2 (IntAct/BioGRID) [PMID 32296183]; L3MBTL2 (BioGRID) [PMID 24981860]; LZTR1 (IntAct/BioGRID) [PMID 20211142].
RERE interacts with MBIP (BioGRID) [PMID 24981860]; MCRS1 (BioGRID) [PMID 24981860]; MEN1 (BioGRID) [PMID 24981860]; NR2E1 (BioGRID) [PMID 16481466]; NUP43 (BioGRID) [PMID 37689310]; PCGF3 (DIP) [PMID 25519132]; PCGF5 (DIP) [PMID 25519132]; PCGF6 (DIP/BioGRID) [PMID 24981860, 25519132]; PHF20 (BioGRID) [PMID 24981860]; PHF20L1 (BioGRID) [PMID 24981860]; PHIP (BioGRID) [PMID 31753913]; PLSCR1 (IntAct/BioGRID/HPRD) [PMID 16713569]; PRRC2A (IntAct/BioGRID/HPRD) [PMID 16713569]; PRRC2B (IntAct/BioGRID/HPRD) [PMID 16713569]; PSMA3 (IntAct/BioGRID/HPRD) [PMID 16713569]; RAF1 (IntAct) [PMID 37045861]; RBBP5 (BioGRID) [PMID 24981860, 33961781]; RBFOX2 (IntAct/BioGRID/HPRD) [PMID 16713569]; RBM14 (DIP) [PMID 25519132]; REST (BioGRID) [PMID 27976729]; RING1 (DIP) [PMID 25519132]; RNF113A (BioGRID) [PMID 35819319]; RNF2 (DIP) [PMID 25519132]; RNF4 (BioGRID) [PMID 29180619]; RPL37A (BioGRID) [PMID 24981860].
RERE interacts with RYBP (DIP) [PMID 25519132]; SETD1A (BioGRID) [PMID 24981860]; SETD1B (BioGRID) [PMID 24981860]; SGF29 (BioGRID) [PMID 24981860]; SLC16A11 (IntAct) [PMID 28666119]; SLC25A15 (HPRD) [PMID 16713569]; SNRPC (IntAct/BioGRID) [PMID 32296183]; SP7 (IntAct/BioGRID) [PMID 35140242]; SUMO2 (IntAct) [PMID 16169070]; TADA3 (BioGRID) [PMID 24981860]; TAF1 (BioGRID) [PMID 31753913]; TFAP2A (IntAct) [PMID 24835590]; TLE1 (IntAct) [PMID 16169070]; TLE3 (DIP/BioGRID) [PMID 25519132, 37689310]; TLX3 (IntAct/BioGRID) [PMID 35140242]; TRIM22 (IntAct/BioGRID/HPRD) [PMID 16713569]; TRIM25 (BioGRID) [PMID 29117863]; TRIP6 (HPRD) [PMID 11782456]; VHL (BioGRID) [PMID 35205757]; VIM (IntAct) [PMID 16169070]; VIRMA (BioGRID) [PMID 29507755]; WDR5 (IntAct/DIP/BioGRID) [PMID 24981860, 25519132, 26186194, 26496610, 27705803, 28514442 and 2 more]; YAF2 (DIP) [PMID 25519132]; YEATS2 (BioGRID) [PMID 24981860]; ZMYND8 (IntAct/BioGRID) [PMID 16713569].
RERE interacts with ZNF608 (DIP/BioGRID) [PMID 24981860, 25519132]; ZNF609 (DIP/BioGRID) [PMID 24981860, 25519132]; ZNF620 (BioGRID) [PMID 33961781]; ZRANB1 (BioGRID) [PMID 35944360]; ZZZ3 (BioGRID) [PMID 24981860].